Organism: Homo sapiens
Source: miEAA, GO Annotations indirect mature

microRNAs (32):
- hsa-miR-6740-3p
- hsa-miR-1260a
- hsa-miR-6866-5p
- hsa-miR-4643
- hsa-miR-633
- hsa-miR-4328
- hsa-miR-4255
- hsa-miR-1827
- hsa-miR-98-5p
- hsa-miR-940
- hsa-miR-188-3p
- hsa-miR-142-3p
- hsa-miR-5691
- hsa-miR-6504-3p
- hsa-miR-124-3p
- hsa-miR-4307
- hsa-miR-4446-5p
- hsa-miR-1264
- hsa-miR-4789-3p
- hsa-miR-21-5p
- hsa-miR-6808-5p
- hsa-miR-323a-3p
- hsa-miR-1260b
- hsa-miR-6805-3p
- hsa-miR-6893-5p
- hsa-miR-33a-3p
- hsa-miR-335-5p
- hsa-miR-4778-3p
- hsa-miR-26b-5p
- hsa-miR-1224-3p
- hsa-miR-3156-3p
- hsa-miR-466

microRNA set: carbohydrate:proton symporter activity (GO:0005351)
